# Nfib

Organism: Mus musculus
Source: miEAA, miRTarBase mature

microRNAs (13):
- mmu-miR-136-5p
- mmu-miR-1948-3p
- mmu-miR-205-5p
- mmu-miR-223-3p
- mmu-miR-30e-5p
- mmu-miR-324-3p
- mmu-miR-344d-3p
- mmu-miR-344e-3p
- mmu-miR-410-3p
- mmu-miR-452-3p
- mmu-miR-5101
- mmu-miR-590-3p
- mmu-miR-712-5p
